# ELL2 (elongation factor for RNA polymerase II 2)

Organism: Homo sapiens
Source: ChIP-Atlas target genes
Method: ChIP-seq peaks within 1 kb of the transcription start site, averaged over public experiments; at most 1,000 genes are listed

Genes ranked by mean peak score (1000):
TGFB1I1, METTL3, CLPB, CCDC124, SLX4IP, USP31, MGRN1, LEMD2, PDE4A, CXXC1, CBX4, JUP, C1orf174, CDK5RAP2, H3-3B, ZNF484, PRKCSH, ODAD3, PGK1, PRKACA, TPGS2, RAB7A, PDSS2, STRIP1, KLHL12,
TOR1A, MTRNR2L2, SZRD1, WDR74, XPO6, SLMAP, ZCCHC4, TPGS1, NDUFS7, C12orf57, MTRNR2L8, FRMD6, TMEM179B, TFAP4, POLDIP3, RPIA, ZFP37, CCDC174, KAT7, PTBP1, SIRT4, VPS35L, MAP3K6, CRADD, ZBTB39,
CAMTA2, SRF, MARCHF7, PES1, CBX2, MYBBP1A, LZTS2, SP2, RPL6, NOTCH1, GPR137, BAD, PTPN11, PYDC5, IFI16, FARSA, CCN1, RAPGEF3, OSGEPL1, UQCRH, LRRC41, DNAAF3, HACD2, DYNC2I2, UBFD1,
EARS2, TBC1D17, AKT1S1, TTC9B, SPATC1L, NOP53, PRR14, MORF4L1, ZNF423, BATF3, WT1, NXPH3, SLC39A10, TNFRSF13C, TXNDC15, RGPD2, RGPD1, MAP1LC3B, FBXO31, TOMM40L, ZFYVE28, CFAP99, SLC25A25, NAIF1, NUDT3,
TM9SF4, STRBP, SHLD1, RBBP5, DAGLA, IMP4, VMA22, ELL2, CLASP2, KNL1, SRCIN1, PAQR4, ANKRD63, HNRNPA2B1, CBX3, ATL2, SH3BP5L, LTBP2, ADAMTSL5, CHD8, CORO6, CCDC80, MAF1, EPS8L2, DEAF1,
PXT1, KCTD20, KNSTRN, IPO8, ADCY5, TBC1D4, ATP13A1, H1-2, FBXO38, ALDH18A1, DST, BEND6, RFX1, SGPL1, RRM1, FKBP7, FOXO6, CPEB4, CXADR, SMPDL3A, FBXL19, DNM2, H1-4, SCYL3, PREPL,
CAMKMT, NAPEPLD, PALLD, GHITM, KEAP1, ARHGEF39, ZBTB40, CARD8, MT2A, SLC7A6, PARP2, NR3C1, UFD1, CDC45, TMEM91, B9D2, PRPSAP1, DDX17, TYW2, RORA, CHD2, FOS, MT1E, DKK1, NELFA,
NCOR2, ECH1, PSMB5, ZNF81, POLG, TTI2, SFSWAP, RSPH14, SYNJ2, HARBI1, ATG13, ANGEL1, ELF2, QSER1, ZNF524, FIZ1, ARTN, TMOD1, NR1H3, ACP2, CNNM2, JUNB, STK17A, PGAM1, ZNF649,
GALK1, PLXNC1, ZNF350, ZNF688, H4C15, H4C14, RASGRP2, PLCB3, ZNF300, MIEN1, TNFRSF11A, UBE2O, AANAT, MCL1, ISG20, EPC2, AP4E1, NOXA1, FOXL2NB, FOXL2, SMIM13, KIF15, KIAA1143, EIF4G2, EEF1AKMT4-ECE2,
EEF1AKMT4, ALG3, ZNF585A, TCP11L1, DUSP1, MED25, RAB34, PRMT5, FEM1A, SEPTIN7, MT1X, DICER1, PTPN13, DMWD, DPP9, SLCO3A1, METTL21A, NLK, POLR3G, MBLAC2, DAXX, CCDC167, CACNB3, ZBED5, PKP2,
SMG5, RHOB, CCN2, PRSS21, ARHGAP28, GLIPR1L2, CDC14A, RAB5B, EXOSC2, PRPF40B, RAB11A, NR4A1, LARS2, DHRS4, DEDD, ZNF143, MEIOC, DAB2, THAP4, ATG4B, ZNF764, KIF27, CPNE2, H3C2, TOM1L2,
NDUFS3, KBTBD4, DRC3, VGLL4, PLEC, NDUFB5, MRPL47, RPS27, SNX1, THBS1, H4C12, H4C3, CES3, B4GAT1, RPAP2, GLMN, UBE2G1, PPP1R26, ZC3H6, SP1, RPL13A, TMEM101, HNRNPUL1, EIF3E, ZFC3H1,
THAP2, RIPOR3, PPEF1, EVI5L, LRCH4, FBXO24, IER3, LTA4H, XPO7, DYNC2H1, RACK1, CDK12, YWHAE, PHF8, DCT, SLC37A4, EEF1A1, RAB6A, ZNF615, GATAD2A, HEXIM2, EIF4A2, SLFN12, HMCN1, TFR2,
ZSWIM3, ACOT8, BROX, AIDA, B9D1, SDF4, PSMD8, B3GALT6, VCL, CYB561D1, TMED10, RACGAP1, H2BC11, H2AC11, ADSS1, MYC, RCC1, S100A13, DNAH2, METTL26, BIRC2, PNPLA6, MTRNR2L9, KIF3B, ZBTB37,
CEP350, H2BC21, H2AC20, ILF2, ITFG2, MRPL52, EGR1, SFN, MED13, HPCA, H2AC19, H2AC18, RPL27, BMF, SHF, LUC7L2, MORN4, GPAT4, FLAD1, POU2F3, USF1, ANKHD1-EIF4EBP3, ANKHD1, TRIM5, ENOSF1,
RPL12, LRSAM1, ZNF106, ZNF839, PCBP2, LMNA, MRPS35, ZNFX1, FMC1-LUC7L2, FMC1, JUN, HSPA8, KRT17, HSPA6, NHSL2, DUSP2, DARS2, CENPL, NCOA7, DNAJB4, UBE2F, ZNF687, HIPK1, CHTOP, WDTC1,
OSBP, CIC, H2BC12, H2AC12, ZBTB11, DPAGT1, H4C8, TRIP4, TM4SF1, H4C11, VMAC, NDUFA11, YY1, HIBADH, STX16, PCIF1, CDC42EP4, SLC38A2, ZNF417, EIF1B, MRPS14, LAMP1, RMND1, DCPH1, PLEKHG2,
PGS1, BCAR3, H2AC21, CRPPA, CFAP418, HAUS4, CDK11A, FRMD5, ZNF337, SPINK2, THBD, POLR3E, KATNB1, CDK11B, CAMLG, KNTC1, CEP85, PPARGC1A, YJU2, ELMO3, ANKRD13A, SMARCD2, TFE3, TIA1, KMT2A,
OXR1, MSMO1, LYNX1-SLURP2, LYNX1, STEAP4, ZNF747, DDIT4, GABARAP, SDCBP2, H3C15, H3C14, ATXN2, EIF4A1, ACTB, SMARCC2, SIRT6, ANKRD24, ZBTB20, EIF2D, NDUFS2, ZSCAN29, TUBGCP4, H3C8, LTBP1, MAP3K1,
SACM1L, LENG1, ATP5F1B, CPSF1, TUBA1C, TOR2A, HCFC1, TFPT, PRPF31, C8orf33, H2BC4, H2AC6, ELOVL2, PPP6R3, RASAL1, H2BC17, H2AC17, KHDC4, SLC4A8, ZNF41, KHSRP, ATE1, NAGPA, TRA2B, TFRC,
RPL10, LRRC37A3, PURA, TSR3, GNPTG, ALOXE3, ROM1, EML3, UFC1, CLK1, USE1, IPPK, TMEM242, COPS7A, TEPSIN, NDUFAF8, QTRT1, GPRC5A, PIGW, MYO19, CFAP54, H3C7, THNSL1, KANSL3, ROBO3,
SLC27A4, ATAT1, MYL12A, SRI, PSMC5, PHB2, FTSJ3, TRMT2A, RANBP1, ZC3HC1, RFX2, GUCY1A2, CRYBG1, POLR2M, AP2B1, MRPL44, ZBTB4, POLR2A, FRA10AC1, CTNNB1, CSNK2A2, CCNL1, MLLT11, CDC42SE1, TRAF7,
TBL3, BNIP1, FSD1L, TIMM44, H4C9, PKNOX1, H2BC8, H2AC8, LASP1, H2BC9, CDKN2B, WASF2, AK2, HNRNPC, SYT5, ALKBH7, ZNF614, MRM3, GLOD4, SLC25A53, WASHC2C, CSTF1, AURKA, SCAND1, KAT6B,
HEXA, CAPN15, CYREN, OXSR1, CITED2, UBB, PRKAB1, SRSF2, MFSD11, CUX1, H1-0, NPAS4, DCAF5, NME2, ZNF830, CCT6B, TMEM187, ZBTB34, UBC, SLC3A2, TNK2, SPMIP4, RSF1, AAMDC, MRPS11,
MRPL46, GAPDH, AQR, H4C5, CCDC59, STT3B, NEURL2, CTSA, INKA2, FER, DDX20, WASHC5, NSMCE2, TXNL4B, DHX38, RXRA, PTPA, CRAT, MAT2A, TMEM68, TGS1, MPDU1, LOC100996842, TFPI2, RRP15,
ARAP2, RELT, TTLL11, ZNF217, PARP1, SMG8, DNAJB1, SRSF3, TANGO6, TMEM131, KRT8, CTPS1, POLR2J3, PNISR, IDH3B, PRPF6, AP5Z1, FBH1, ANKRD16, USP54, NCDN, KIAA0319L, API5, H2BC13, H2AC13,
DDX5, SSNA1, ANAPC2, SF3A3, RPTOR, COMMD9, ATP5MC3, PXMP2, POLE, H2BC5, RTF2, NUMB, THEM4, MAN2C1, TMEM74, ATP5F1E, C17orf75, NR4A3, MRPL21, IGHMBP2, HMGN4, SUMF1, SRSF7, SCN8A, IBA57,
GNL3L, CYTH2, CATSPERG, TOP3B, TEFM, RTRAF, INO80B, MRPS18B, TTC31, H1-10, CCDC142, ATF3, GET4, ABHD2, RPL22L1, H4C2, CAB39, FTH1, SMIM10L1, PRH1-TAS2R14, HOOK2, CNN3, THAP10, LRRC49, RND3,
GSK3B, RPLP1, GRHL1, TAF1D, BKGD, WDR70, WDR11, TDRD7, MAP6D1, RPL3, MRPL3, ODAD1, WASHC2A, CBX5, GTF3C5, UQCC1, ALG10B, HESX1, APPL1, LDLR, TTC33, SGK1, VMA12, POLDIP2, PHF12,
TSSK6, NDUFA13, FAM227B, E2F4, DTWD1, USP30, TSC1, GFI1B, ZNF609, SUPT5H, HAGH, FAHD1, CRBN, SPNS1, TIMM22, NDUFC2-KCTD14, NDUFC2, TAF5, E2F6, DUSP5, ASPSCR1, COPS7B, TACO1, CWC25, TUBB4B,
BBS1, NDUFAF1, PHLDB1, SEPTIN9, SLC39A9, ERH, COMMD2, ZMYM2, PIN1, LSG1, BBS12, ERAL1, SECISBP2L, SYT7, IFNL2, H2BC18, DRG2, KLF2, TOX4, RAB2B, KDM4B, NRXN2, ATG14, GADD45B, CDK5RAP1,
ENSA, PSMB7, TLX3, CSDE1, RPL37, KDM2A, GART, TMEM160, ALG10, SUPT7L, SLC4A1AP, NUF2, ZSWIM4, ZWILCH, RPL4, MLH1, EPM2AIP1, ADAMTS7, LRRC8A, KYAT1, CCDC57, TYW3, CRYZ, TTC17, MED23,
TOMM22, NLE1, TPM4, PABPN1, H3C13, VPS25, SESN1, BRIX1, MYH9, UBE3B, POLR2D, HNRNPH1, RPGR, LRIG2, ING4, OPA1, HNRNPA1, CAMK2N2, ZNF185, CRACR2A, WDFY2, G6PC3, DNAJC11, TSLIG3B, EDN1,
U2SURP, PFN2, MTMR12, TTC23L, ZDHHC5, RPGRIP1L, FTO, TRIAP1, RANBP6, NT5C2, WBP4, ELF1, DNMT3A, SOCS3, SLC24A1, POLR3D, INTS14, USP3, STARD10, KRR1, NSFL1C, CEBPB, PFDN4, COG3, DDIT3,
EIF3F, WWOX, WRAP53, TP53, NOC4L, DDX51, LRRC8B, ZSWIM1, GALK2, COPS2, TRMT1, CUEDC2, HIKESHI, ZFP36, ANKEF1, C1orf115, NFKBIZ, VSIR, CMIP, MTF2, SSR3, PPP2R5A, TATDN3, RBM48, PEX1,
NSL1, MRPS15, MOCS3, DPM1, RIMOC1, PLXNB3, ABHD15, FUS, PAX5, NPM1, SLC7A6OS, PRMT7, WDR1, TAS1R1, NOL9, ACAP2, DEPTOR, COG1, ATP5MF-PTCD1, ATP5MF, COPZ1, KCTD5, EOMES, ADK, ZBBX,
PWWP2A, KRT18, CLN3, EIF3H, MED6, LRRC23, RIN1, RAD54L2, DNAAF9, ANG, RPL41, H2BC14, H2AC14, GPR3, RPL24, RPL10A, MED24, RUVBL1, PPP1R21, IFNL3, CEP43, NDUFA12, GOSR1, EMC4, FOSB,
ZMAT2, UTP23, LONP1, CATSPERD, NAA50, WDR36, MBTPS2, GIT2, SNRPD3, GUCD1, YIPF2, TRUB2, TIMM29, COQ4, TMSB4X, RFC5, TAP1, PSMB9, TSR2, SPAG7, H2AZ2, TUBA1B, TMEM41A, ALKBH5, PPP1R3F,
CCS, CCDC87, MTMR2, BECN1, NGDN, KIAA0513, WDR53, FBXO45, DCAF7, VPS50, RNASE4, HEPACAM2, LMTK1, FAM193B, GLG1, SPRYD3, NMT1, DCAKD, CWF19L1, SFPQ, PCNA, NKIRAS2, DNAJC7, CCDC66, ART5,
EGLN1, TVP23B, CHD1L, ADAMTS1, PPIA, RBM25, SLC25A30, TPPP, SAP30BP, RECQL5, FTL, NABP1, ZNF564, GBA1, FAM167A, RFX7, AGTRAP, SMKR1, HLTF, HEXIM1, AP3S2, SSBP1, SETDB2, FLOT1, CAB39L
